MP_ABNORMAL_METACARPAL_BONE_MORPHOLOGY
Mus musculus, MSigDB 2026.2.Mm, Mammalian Phenotype Ontology

any structural anomaly in the five bones of the forepaws/hands that articulate proximally with the carpal bones and distally with the phalanges

Exact source: MP:0003073

Members (37):
- Fgr (FGR proto-oncogene, Src family tyrosine kinase)
- Pth (parathyroid hormone)
- Tbx3 (T-box 3)
- Grem1 (gremlin 1, DAN family BMP antagonist)
- Inpp5e (inositol polyphosphate-5-phosphatase E)
- Bmpr1b (bone morphogenetic protein receptor, type 1B)
- Shh (sonic hedgehog signaling molecule)
- Npr3 (natriuretic peptide receptor 3)
- Fstl1 (follistatin-like 1)
- Fmn1 (formin 1)
- Hoxd12 (homeobox D12)
- Hotair (HOX transcript antisense RNA (non-protein coding))
- Hoxa13 (homeobox A13)
- Scube3 (signal peptide, CUB domain, EGF-like 3)
- Sp3 (trans-acting transcription factor 3)
- Gdf5 (growth differentiation factor 5)
- Zic2 (zinc finger protein of the cerebellum 2)
- Rpl38 (ribosomal protein L38)
- Lrp4 (low density lipoprotein receptor-related protein 4)
- Tbx15 (T-box 15)
- Chsy1 (chondroitin sulfate synthase 1)
- Sall1 (spalt like transcription factor 1)
- Prrx1 (paired related homeobox 1)
- Fbn1 (fibrillin 1)
- Gli3 (GLI-Kruppel family member GLI3)
- Evx2 (even-skipped homeobox 2)
- Gas1 (growth arrest specific 1)
- Lifr (LIF receptor alpha)
- Sfrp2 (secreted frizzled-related protein 2)
- Lnpk (lunapark, ER junction formation factor)
- Cbfb (core binding factor beta)
- Hoxd13 (homeobox D13)
- Hoxd11 (homeobox D11)
- Sall4 (spalt like transcription factor 4)
- Ror2 (receptor tyrosine kinase-like orphan receptor 2)
- Foxc1 (forkhead box C1)
- Adamts17 (ADAM metallopeptidase with thrombospondin type 1 motif 17)
